Structure: larval VL3/4 motor neuron
Species: Drosophila melanogaster
Database: Alliance of Genome Resources curated wild-type expression
Description: Larval motor neuron of the NB3-1 lineage that innervates ventral longitudinal muscles 3 and/or 4 (Schmid et al., 1999, Mauss et al., 2009; Wang et al., 2022). In each A1 hemineuromere, there are two of these cells, which may innervate one or both muscles, in other hemineuromeres, these is only one of these cells, which innervates both muscles (Wang et al., 2022).
Identifier: FBbt:00001455
Synonyms: MN-VL3/4; MN6/7-Ib; RP3 motor neuron; RP3 neuron
Parent terms: is a RP neuron; is a lineage NB3-1 primary motor neuron; is a type Ib motor neuron; is a larval internal muscle motor neuron

Genes expressed here (12):
- Ptp99A (Protein tyrosine phosphatase 99A): (embryonic stage 13, RNA in situ) PMID:1657401; (embryonic stage 12, RNA in situ) PMID:1657401; 2 more
- side-VIII (sidestep VIII): (embryonic stage 16, RNA in situ) PMID:28829740
- Jra (Jun-related antigen): (larval stage, immunohistochemistry) PMID:12969508
- Lim3 (Lim3): (embryonic stage 16, in situ reporter) PMID:9892357; (embryonic stage 17, in situ reporter) PMID:9729493
- beat-Ia (beaten path Ia): (embryonic stage, RNA in situ) PMID:8978609
- Mad (Mothers against dpp): (embryonic stage 17(ii), immunohistochemistry) PMID:12672013; (first instar larval stage, immunohistochemistry) PMID:12672013; 5 more
- kay (kayak): (larval stage, immunohistochemistry) PMID:12969508
- tup (tailup): (embryonic stage 16, immunohistochemistry) PMID:22219354; (embryonic stage, in situ reporter) PMID:9115734; 1 more
- exex (extra-extra): (embryonic stage 16, immunohistochemistry) PMID:22219354
- kek6 (kekkon 6): (third instar larval stage, in situ reporter) PMID:28846707
- futsch (futsch): (larval stage, in situ reporter) PMID:12969508
- Fas3 (Fasciclin 3): (embryonic stage 16, immunohistochemistry) PMID:8426654; (embryonic stage 15, immunohistochemistry) PMID:8426654; 1 more
